Organism: Homo sapiens
Source: ChEA3 tissue library, urinary
Content: genes co-expressed with the factor in samples of this tissue

Co-expressed genes (300):
ELFN1, POU3F3, PPP1R1A, HOXB8, CASR, HOXD3, CACFD1, IRX2, IDH2, CLDN19, THRA, NPR1, SOSTDC1, TFAP2B, PKP4, FLRT1, WNK4, SMTNL2, PGAM2, HNF1B, BCAM, GLIS2, HOXD8, RNF126P1, SEMA4G,
ZNF467, EXOC3L2, AHCYP8, IGFBP7, ESRRB, PTGER1, PRR35, RP11-128B16.5, SLC9A3, GALNT18, KIF12, GABARAPL1, NHERF2, FAM27E2, ACSM5P1, EMX2, EXOC3L4, TMEM72, ADHFE1, GLUD2, PRDM16, RP11-1036E20.7, ZSWIM8, CYFIP2, FIGNL2,
MTURN, ATP1A1, NCOR1P1, DEPTOR, RBBP4P2, EMX1, AP2A2, HOXA7, OPLAH, DACT2, TMEM61, HS6ST1, FAM171A1, PRDM11, DOC2B, ARHGAP24, FAM222A, RP5-1187M17.10, KANK3, ADRA2B, RGL3, SMAD7, SLC22A4, KCNJ5, ZBED3,
KCNQ1, DDN, TNS2, CSNK2A3, DHH, GALNT11, FAM81A, HMGB3P20, HOXB6, KAZN, CASKIN2, RAPGEF3, F7, TPPP2, BICDL1, TLN2, KCP, IFT122, CYS1, ARSD, CDH16, HOXB7, PAX8, TTC36, SEMA3G,
MST1, KDM4E, SEC62, CCDC13, RP11-40A7.2, F11, GAS2L1P2, KCNJ10, ARNT2, SLC5A8, RIMBP2, RP11-730G20.2, PAQR5, RP11-299H22.3, ACADL, API5P2, ESRRG, VEPH1, SLC25A4, ADAMTS15, IRF2BPL, CTDSP1, PDK2, COL4A4, MST1L,
TRIB2, SMO, RP11-12A20.4, CPAMD8, YPEL3, LMNTD2, CXXC5, AIF1L, COQ9, PTPRD, SGK2, POU3F4, PINK1, TMEM139, GABRA2, PHYHIPL, DMTN, R3HDM2, KIFC3, PPARGC1A, RAP1GAP, FOLH1, ACSS1, TRIL, TSPAN33,
KBTBD11, UMOD, NOS3, SEMA6D, HDAC11, NDRG2, BEND5, DMRTC1B, ANK3, SIM1, SALL3, TMEM178A, HOXD4, GRIK5, PTMAP2, PABPC1L2A, DTX1, LNX1, VIL1, CITED2, HSPA2, NTRK1, HOXB2, MED28P7, RP13-93L13.2,
TCF21, ADCY5, VASN, PALM, GPHN, ST13P10, CTD-2574D22.6, OR2A9P, RP11-264F23.1, CLCN5, ZNF625, ITPR1, AQP4, LRCOL1, ZHX3, ADAMTS16, RIPOR1, VPS37D, DUSP9, RP11-330M2.4, KCNC3, IRX2-DT, CAMTA2, CLDN10, NDFIP1,
SMCO4, KCTD1, PDE1A, RP11-267J23.4, PRSS8, TRIM8, GPRC5B, CTXND1, MATN1, COBL, PRPF40B, ARHGEF17, METTL21EP, EPOR, CPEB2, NUDT4B, NUDT4P2, HDAC5, RP11-364P2.2, EPB41L5, FBP2, FMN1, TTC4P1, RP11-471J7.1, CCM2L,
PAIP2, AC104389.32, CPEB4, ACSM1, RERE, CR1L, GJA5, GAL3ST3, AKAP17BP, RP11-203P23.2, NAA60, AC092573.2, OBSL1, NEDD8-MDP1, RPL37AP8, RP11-65B7.2, COX5BP1, NR2F2, ZNF618, COX6CP10, NUTF2P6, H4C12, YWHAEP5, MAPK4, ZNF710,
KRT73, FABP3P2, AMFR, COX6CP16, ATP5F1AP7, SLC25A5P8, BCRP3, RPL23AP57, UROC1, RP11-106M3.5, PABPC1P4, RP11-12A20.7, AVPR2, IVNS1ABP, HMGCL, TEK, ATP5F1BP1, TECRP2, NPNT, RBM8B, AC092638.2, CHCHD3P3, RP11-137N23.1, RP11-123M21.2, LRRN2,
NDUFB9P2, PTMAP8, NFYC, PLVAP, RP11-480I12.2, RP11-438L7.3, RANP4, RP11-524L6.2, AC004854.5, RPS20P35, POTEKP, AC103563.7, MED28P8, PSMC1P8, RP3-432I18.1, MAP1LC3A, LGR4, KB-1205A7.1, VWA7, LIAT1, HS6ST1P1, RP13-347D8.1, AFG3L2P1, NPM1P43, USP9YP21

Transcription factor: IRX1 (iroquois homeobox 1)
